# Male infertility

Organism: Homo sapiens
Source: miEAA, MNDR precursor

microRNAs (139):
- hsa-let-7a-1
- hsa-let-7a-2
- hsa-let-7a-3
- hsa-let-7b
- hsa-let-7c
- hsa-let-7e
- hsa-let-7f-1
- hsa-let-7f-2
- hsa-mir-1-1
- hsa-mir-1-2
- hsa-mir-101-1
- hsa-mir-101-2
- hsa-mir-103a-1
- hsa-mir-103a-2
- hsa-mir-103b-1
- hsa-mir-103b-2
- hsa-mir-105-1
- hsa-mir-105-2
- hsa-mir-122
- hsa-mir-1233-1
- hsa-mir-1233-2
- hsa-mir-124-1
- hsa-mir-124-2
- hsa-mir-124-3
- hsa-mir-125b-1
- hsa-mir-125b-2
- hsa-mir-128-1
- hsa-mir-128-2
- hsa-mir-1285-1
- hsa-mir-1285-2
- hsa-mir-129-1
- hsa-mir-129-2
- hsa-mir-1302-1
- hsa-mir-1302-2
- hsa-mir-1302-3
- hsa-mir-1302-4
- hsa-mir-1302-5
- hsa-mir-1302-6
- hsa-mir-1302-7
- hsa-mir-1302-8
- hsa-mir-133a-1
- hsa-mir-133a-2
- hsa-mir-135a-1
- hsa-mir-135a-2
- hsa-mir-138-1
- hsa-mir-138-2
- hsa-mir-146b
- hsa-mir-153-1
- hsa-mir-153-2
- hsa-mir-16-1
- hsa-mir-16-2
- hsa-mir-181a-1
- hsa-mir-181a-2
- hsa-mir-181b-1
- hsa-mir-181b-2
- hsa-mir-194-1
- hsa-mir-194-2
- hsa-mir-196a-1
- hsa-mir-196a-2
- hsa-mir-199a-1
- hsa-mir-199a-2
- hsa-mir-19b-1
- hsa-mir-19b-2
- hsa-mir-218-1
- hsa-mir-218-2
- hsa-mir-24-1
- hsa-mir-24-2
- hsa-mir-26a-1
- hsa-mir-26a-2
- hsa-mir-29b-1
- hsa-mir-29b-2
- hsa-mir-30c-1
- hsa-mir-30c-2
- hsa-mir-3130-1
- hsa-mir-3130-2
- hsa-mir-3179-1
- hsa-mir-3179-2
- hsa-mir-3179-3
- hsa-mir-320b-1
- hsa-mir-320b-2
- hsa-mir-320c-1
- hsa-mir-320c-2
- hsa-mir-320d-1
- hsa-mir-320d-2
- hsa-mir-329-1
- hsa-mir-329-2
- hsa-mir-34c
- hsa-mir-374b
- hsa-mir-376a-1
- hsa-mir-376a-2
- hsa-mir-378d-1
- hsa-mir-378d-2
- hsa-mir-450a-1
- hsa-mir-450a-2
- hsa-mir-509-1
- hsa-mir-509-2
- hsa-mir-509-3
- hsa-mir-512-1
- hsa-mir-512-2
- hsa-mir-513a-1
- hsa-mir-513a-2
- hsa-mir-514a-1
- hsa-mir-514a-2
- hsa-mir-514a-3
- hsa-mir-515-1
- hsa-mir-515-2
- hsa-mir-516a-1
- hsa-mir-516a-2
- hsa-mir-516b-1
- hsa-mir-516b-2
- hsa-mir-518a-1
- hsa-mir-518a-2
- hsa-mir-519a-1
- hsa-mir-519a-2
- hsa-mir-521-1
- hsa-mir-521-2
- hsa-mir-526a-1
- hsa-mir-526a-2
- hsa-mir-548a-1
- hsa-mir-548a-2
- hsa-mir-548a-3
- hsa-mir-548d-1
- hsa-mir-548d-2
- hsa-mir-550a-1
- hsa-mir-550a-2
- hsa-mir-550a-3
- hsa-mir-550b-1
- hsa-mir-550b-2
- hsa-mir-7-1
- hsa-mir-7-2
- hsa-mir-7-3
- hsa-mir-9-1
- hsa-mir-9-2
- hsa-mir-9-3
- hsa-mir-92a-1
- hsa-mir-92a-2
- hsa-mir-941-1
- hsa-mir-941-3
- hsa-mir-941-4
